Compounds and their targets, Probes & Drugs
Organism: Homo sapiens
Each line gives the genes, then the name.

TGM2 (covalent; biochemical pActivity 4.52) -> PD137510
TGM2 (covalent; biochemical pActivity 4.52) -> PD139574
TGM2 (covalent; biochemical pActivity 4.54) -> PD137571
TGM2 (covalent; biochemical pActivity 4.54) -> PD225214
TGM2 (covalent; biochemical pActivity 4.55); F13A1 (covalent) -> PD139593
TGM2 (covalent; biochemical pActivity 4.56) -> PD225236
TGM2 (covalent; biochemical pActivity 4.57) -> PD137488
TGM2 (covalent; biochemical pActivity 4.58) -> PD139708
TGM2 (covalent; biochemical pActivity 4.58) -> PD225284
TGM2 (covalent; biochemical pActivity 4.6) -> PD225204
TGM2 (covalent; biochemical pActivity 4.63) -> PD137496
TGM2 (covalent; biochemical pActivity 4.63) -> PD137516
TGM2 (covalent; biochemical pActivity 4.65) -> PD225212
TGM2 (covalent; biochemical pActivity 4.69) -> PD225248
TGM2 (covalent; biochemical pActivity 4.7) -> PD137532
TGM2 (covalent; biochemical pActivity 4.71) -> PD225206
TGM2 (covalent; biochemical pActivity 4.74) -> PD225268
TGM2 (covalent; biochemical pActivity 4.79) -> PD225244
TGM2 (covalent; biochemical pActivity 4.8) -> PD225210
TGM2 (covalent; biochemical pActivity 4.82) -> PD225216
TGM2 (covalent; biochemical pActivity 4.83) -> PD137526
TGM2 (covalent; biochemical pActivity 4.84) -> PD137893
TGM2 (covalent; biochemical pActivity 4.85) -> PD138232
TGM2 (covalent; biochemical pActivity 4.87) -> PD137524
TGM2 (covalent; biochemical pActivity 4.87) -> PD137937
TGM2 (covalent; biochemical pActivity 4.87) -> PD225242
TGM2 (covalent; biochemical pActivity 4.91) -> PD225218
TGM2 (covalent; biochemical pActivity 4.95) -> PD137484
TGM2 (covalent; biochemical pActivity 4.96) -> PD137502
TGM2 (covalent; biochemical pActivity 4.96) -> PD137923
TGM2 (covalent; biochemical pActivity 4.97) -> PD225222
TGM2 (covalent; biochemical pActivity 4.98) -> PD137565
TGM2 (covalent; biochemical pActivity 5.0) -> PD225220
TGM2 (covalent; biochemical pActivity 5.0) -> PD225228
TGM2 (covalent; biochemical pActivity 5.0) -> PD225238
TGM2 (covalent; biochemical pActivity 5.0) -> PD225278
TGM2 (covalent; biochemical pActivity 5.01) -> PD225226
TGM2 (covalent; biochemical pActivity 5.01) -> PD225270
TGM2 (covalent; biochemical pActivity 5.04) -> PD137530
TGM2 (covalent; biochemical pActivity 5.06) -> PD137512
